# PC(20:3(5Z,8Z,11Z)/18:3(9Z,12Z,15Z))

Organism: Homo sapiens
Source: Harmonizome dataset HMDB Metabolites of Enzymes
Set type: metabolite
Association: protein-metabolite associations by manual literature curation
Measurement: association by literature curation

Genes (77):
ATP10D ATP8B1 LYPLA1 PLA2G15 SGMS1 PLD1 PLA2G4D PNPLA6 CLC ATP11C PLA2G10 ATP8B3 ARFGAP1 PLA2G5 LPCAT3 CHKA PLA2G12B PLA2G6 ATP8A1 LPCAT1 PLSCR5 PITPNB PLA2G2C CHPT1 PLB1
LCAT PLA2G4A PLA2G4E PTDSS1 PLA2G12A ABCB4 ATP11A PEBP4 PITPNM2 PITPNA ATP8A2 PLD3 PEBP1 ATP8B2 PITPNM1 ATP10A PLA2G2F PLD4 ATP10B PCYT1A MOGAT2 PEMT PLA2G2E PLSCR2 APOA5
SCGB1A1 PITPNM3 PCYT1B PLTP BDH1 PLA2G1B PLA2G3 ATP11B PLCD3 PLA2G2D PLD6 LRAT PLSCR4 SGMS2 CEPT1 PLA2G4B LPCAT2 LYPLA2 PCTP PLA2G2A PLA2G4C ATP9A PLA2G4F PLSCR3 PLSCR1
ATP8B4 PLD2

Link: http://www.hmdb.ca/metabolites/HMDB08371
